# PKG1 (protein kinase cGMP-dependent 1)

Organism: Homo sapiens
Source: KEA3, The Kinase Library library
Content: substrates predicted from peptide-array kinase motifs

Predicted substrates (827):
DYRK1B, DENND5B, ARPC2, GRN, CAMK2A, NUMA1, ARHGEF18, PLEKHF2, PARD3, PI4KA, LRRC47, C2CD2, RUNDC1, TUSC2, CRYBG1, KSR1, CDK13, SH3PXD2A, TCF20, GOLGA3, PCGF2, GYS1, STAR, REM1, OSBPL11,
KRTCAP3, EIF4G1, HSPB6, GOLGA8K, MYO1E, CTNNB1, CLDN23, TOR4A, BOD1L1, HUWE1, NDC80, RAB11FIP5, LIN9, PPIP5K2, THOC5, SEPTIN1, MYO9B, ALKBH5, KLHDC7B, DOCK1, MTSS2, CAPN1, KCTD15, SP100, PYGL,
BORCS6, ZNF106, KCNK3, PPP1R16B, SLC27A3, GLI2, GON4L, ZFP36L1, REM2, SLX9, SRBD1, KANK1, ITGB3BP, SPATA7, ZNF318, DAPK3, BDP1, MSANTD4, KLHL3, SLC8B1, GABRB3, GPATCH8, DEPDC1B, FRY, MLXIPL,
TPR, SEC23A, TNC, ZMYM4, CYSLTR1, PHC2, ULK1, ENSA, EFNB2, SIK2, PELI1, TASOR, PROM2, RNF111, HID1, CCDC120, SPAG5, NET1, ZBTB44, MDC1, BEGAIN, H2BC3, ARHGEF17, TRA2B, MAST4,
RNF19A, NEO1, RAPGEF1, FEZ2, TFEB, RPL15, ETV1, EPS8L1, DLG5, ADD1, LIMCH1, FAM47A, TKFC, SLC14A2, CHKB, SRMS, CCPG1, KMT2C, TMEM94, EMSY, DEPDC5, FHOD3, PANK2, ZCCHC17, SLC6A15,
QARS1, CARMIL2, WDR81, PROB1, PIMREG, SSH3, VEPH1, LYAR, PDE1C, DENND4C, FAM53C, MARK4, YWHAB, DGKZ, CLK3, STK24, MTCH1, PPP1R3A, TP53RK, NUFIP2, PITPNM2, SHTN1, TNS1, RIF1, HJURP,
ZC3H11A, RYR1, LIMK1, MAP4K2, EVI2B, ARHGEF19, TENT2, TESK2, TMEM217, PAK4, KAT6A, ASPM, MYO10, SPICE1, SYMPK, HEXD, KDM3B, CDK18, TBX21, ITPR3, BCL2L11, MEX3B, GPR15, CHD1, TFE3,
CARD11, URI1, FCHO1, WWC3, CDCA2, HSD17B11, UBA1, RARG, HAUS6, SMARCB1, ATAD2, DAPK1, SMC4, TRPV1, PHF3, RNF223, RGS18, PRKD3, GCM1, DMXL2, PIK3C2B, PLEC, SUGP2, AKAP9, YWHAG,
HELZ, SUCO, PRKD2, MITF, RNF217, DENND2B, SHROOM3, KCNAB2, PLEKHA6, ABCA1, CDK9, PRKD1, LRRFIP2, ZNF518A, ACTL8, SUPT16H, PPHLN1, FOXP1, CDK17, RPTOR, SLC43A2, KCNJ16, SQSTM1, NCAPH, GPR161,
DTX2, CCDC88C, SH3RF1, RIMS2, DOT1L, MTUS1, ADGRG7, STIM2, STK11IP, SRRM2, CAAP1, TNS3, JUP, PPP1R11, SELENON, PTS, NHSL3, RPL34, PPP1R12B, PLCL1, ANKRD34A, PRKAG2, LYL1, NIBAN1, FAM110A,
ALS2, RBM15B, ZNF212, MLLT3, POU5F1, ATR, CDC25B, GTF3C1, MS4A1, HTR7, SETD1A, SCARF1, PIANP, RSBN1, NCOR1, BRD1, MAST1, ARHGAP21, FOXM1, RASAL2, DNTTIP1, HIPK2, WNK4, CHERP, CASP9,
MAP4K1, MIIP, BOK, ARPP19, SENP2, CASKIN1, SLC12A5, GPATCH2, TACC3, KATNIP, PLK1, LTF, RAPGEF6, DDA1, RARA, UBE2T, USP13, AKAP13, SGPP1, ARID4B, SCAF1, HDGFL2, GARRE1, GRAMD1B, EHBP1L1,
NES, PKD2, PRR36, RUBCN, SPEG, MTMR14, ARHGAP45, KCNH2, CAMKK2, SENP7, CCM2L, IRAG1, KCNK9, LRPAP1, MAPKAP1, SH2D3C, IL1A, PTPDC1, MACF1, TNIK, PRRC2C, RBM15, OFD1, P2RY2, RHBDF2,
RSF1, RASGRF1, PDE4D, BRWD1, DLC1, SH2B3, APOBEC3B, MYLK, STK11, NFATC4, RNF157, GIMAP8, SIK3, NAA38, GOLGA8J, PHF14, YJU2B, ZC3HAV1, CDR2L, ZFP91, RFX5, PHF20, NAV1, ZNF337, PABIR1,
CXCR5, CEP128, SRSF10, BRPF1, SLC66A2, SON, PCLO, RET, SRRM1, HTT, KLC2, GOLGA8H, TERF2IP, HPS5, APAF1, PLIN1, KCNN2, NXF1, ARAP3, MAP3K12, ARHGAP35, LRIF1, PYGB, LIPE, COIL,
RAP1GAP2, KCNK2, WRNIP1, CASKIN2, TRAK1, GRIN1, RFFL, MEX3D, IRF2BPL, MDH1, ARHGAP11A, SACK1G, RASAL3, TTC39A, JADE2, RGS10, LARP4B, PDE3A, ARHGAP22, AMPD2, ORC1, ATG2A, MYD88, PML, BNC1,
PIGB, CREBZF, PLCG2, ATP1A1, CDC42EP4, BCAR3, ARHGAP39, LAS1L, NFRKB, SLC9A3, RIMS3, AQP4, DUOX1, TRPC3, CGN, CTDSPL2, DMXL1, CLK4, NOP2, AURKA, DAAM2, GABRB1, SBSPON, ARHGEF7, TBC1D30,
RAB11FIP1, DGAT1, CYTH2, APOBEC3G, ZC3H11B, DENND4A, NUSAP1, SLA2, ACIN1, HERC1, TWIST1, PRKDC, LRRC28, PPP1R16A, MEX3C, IMMT, NHS, SALL3, TRIM17, CNP, ESR1, NGEF, CASR, BRCA1, ZFP36L2,
MAP2, CEP170, DENND1A, PAPOLG, LEMD2, SRSF2, CNOT12, TNNI3, PPIP5K1, BAHD1, IGF2R, MLH3, ZFC3H1, BAIAP2L2, CDK16, KNL1, MED13, NCF1, JMJD6, CUX1, SIPA1L1, PTGER4, DENND1B, SPN, YWHAZ,
MGA, TTC7A, KIF27, DLGAP4, SCN8A, SOWAHB, DTL, OSBPL3, RBM34, SKI, NEDD4, MTSS1, PTPN12, TEX2, GP1BA, EP400, FANCM, KIF23, CDK12, RASD2, BICDL2, TTC39B, ULK2, INCENP, KIF2C,
MAGED2, PALB2, LIMK2, RBSN, COMMD3-BMI1, IRS2, NSD2, FLNA, CLASP1, PAK6, ILDR1, MAP3K2, CCR7, KATNA1, ZNF562, SAPCD2, DNPEP, KCNA1, TRIM7, RIMS1, NLRP3, TTN, EI24, GLI1, ASPHD1,
RBM17, BAG6, CDC42BPA, RIPK1, CCDC80, KDM5A, DUSP11, LARP1, XAF1, VTN, SOX9, SF1, GAS7, RBM8A, LAMTOR4, MAP4K3, RAP1B, MEPCE, APTX, CGNL1, PATJ, FRMD8, GALNT5, MIDEAS, ALPK3,
IRS1, DUSP7, SETD2, CCDC88B, ARHGEF26, MISP3, PPP1R8, CHRND, ZMYND8, BEST1, PFKFB3, RIPOR2, EPB41L2, KCNMB4, PRAM1, INTS3, PARP8, THEMIS2, SOS1, PI4KB, CCDC88A, PDE3B, SYTL2, SRF, RPL28,
SCN5A, HELLS, PPP1R10, SECISBP2L, PRRC2A, CRYBG3, PDCD4, MYO3A, CAMKK1, MTF2, MORC2, PREX1, SETD5, FHIP1B, GOLGA8M, SPIN1, PKP3, SLA, GRM7, ARHGEF40, EPSTI1, BMI1, AKNA, ZNF687, ZNF512B,
LMO7, MCOLN2, CAD, OBSCN, ANKRD33B, ADRB2, FRMPD3, TDRP, MICALL1, AGAP3, ABCF1, SMARCAD1, HBP1, PALM2AKAP2, IER2, ASXL2, FRS2, SETMAR, UBE2O, CAPN2, FOSL1, KSR2, RYR2, SLC18B1, DUSP9,
HMGN1, TRPS1, PHETA1, MYOM1, UBR5, RAP1GAP, PNPLA6, PRR5, PKD1, PHLDB2, PHF8, STX1A, EPB41L4B, RASGRF2, ARHGAP6, DNAJC1, ATG4B, SH3RF3, SF3B1, GPR174, NOPCHAP1, NFATC2, RALA, PARP10, CDC25A,
PLEKHA5, FRMD4B, TRIM32, ETV5, JMY, ARID4A, PLIN5, PABIR2, EXOC3L4, AQP2, ITGB1BP1, PAK5, AURKAIP1, FOSL2, MYBPC3, PLPP7, MCTP2, KCNAB1, SACK1H, ANK3, PRRG4, NEK4, SGO2, TSPYL2, NUP133,
CACNA1C, TAF15, MARK3, MRPL34, SACK1E, TBC1D9B, LLGL2, SH2D3A, PLEKHG3, ANK2, PKLR, MAST3, MYO1F, ATOSB, ATRX, RASSF1, DOCK2, PYGO2, CFTR, PRKAR2A, F2RL1, PHF2, ADGRG1, NFATC2IP, KMT2A,
PPP1R12C, AGAP2, GPRIN2, GRK7, KAT5, P4HA1, AURKC, MLPH, MATR3, ESR2, P3H3, LRP6, DEPTOR, PCNX1, TMEM131, ARL6IP6, MPIG6B, GOLGA8T, OSBPL5, CYP2E1, GANAB, LDB3, PCM1, NCOR2, UQCRC1,
ARHGAP23, ARHGAP9, MYO7B, PPP1R12A, AURKB, KIF4A, RUNDC3A, EPS15L1, MAP3K7, TP53BP1, MARCHF7, SHKBP1, DSP, GAB3, WDR13, MKI67, PHLDB1, GTF2I, PIP5K1C, RASGRP2, GATA3, DENND6A, PIKFYVE, PRPF38B, PFAS,
PRDM2, NBEAL2, CCNY, SLC24A3, OXR1, AEBP2, PLEKHG2, PRDX5, PLEKHA3, GRID2IP, FLNC, ARHGAP17, TRA2A, RGCC, IRAG2, RIPOR3, KIF13B, RREB1, SYNE2, NFATC1, EEPD1, SASH1, GLI3, PRKAR2B, BRWD3,
RPS3A, POLR1E, ARFGEF2, MORC3, KCNJ13, HEATR3, SPATS2L, PBRM1, KIF2A, GUCA1B, RAB18, THOP1, TNFRSF19, PRICKLE3, POLA1, MISP, CEP170B, RPS6, PPM1H, RAPGEF2, ZC3H13, SRSF12, ASH1L, FGF2, ZNF561,
ARAP1, PIN1, IRF2BP2, NF1, DSN1, WASF2, KIF14, TCOF1, EOMES, TRIM3, GEMIN2, NKD2, MAST2, CHN2, LDB1, PFKFB2, KIAA1671, PYGM, TGFB1I1, RGL2, ABLIM3, ADRB1, SVIL, CDK14, TBX15,
WDR62, DUS3L
